Organism: Homo sapiens
Source: ChEA3 tissue library, muscle
Content: genes co-expressed with the factor in samples of this tissue

Co-expressed genes (300):
SPPL2B, OTUD5, PNKP, B3GAT3, NAT9, ARHGEF1, SLC35H1, INO80E, MINK1, DPM2, SNX17, SLC75A1, PAXX, TOR2A, RUSF1, STX10, PCED1A, GNB2, FKBP8, TRAPPC14, ARSA, TUBG2, ZNF580, STK11IP, HMG20B,
NDOR1, FAAP20, LMF2, RUSC1, CCS, RHBDD2, DENND6B, PTMS, SIRT6, ARHGDIA, CYBC1, RING1, C1orf159, SCAMP4, SHKBP1, PPP1R12C, GDI1, TRAPPC1, GPR137, ZMIZ2, PCGF2, GMPPA, SUPT5H, ZDHHC8, NADK,
FBXL6, KLHL17, KXD1, ATG4B, COPE, SDF4, MBOAT7, CDK5RAP3, BAX, ATF6B, CSK, BRAT1, CHID1, ZNF513, KDELR1, KIFC2, SLC39A13, TPD52L2, DDX39B, LIME1, TMEM234, FAM174C, ZGLP1, SIGIRR, NSMF,
TRIP6, PIDD1, BBLN, HM13, DXO, CXXC1, TNPO2, HDAC10, MEN1, RNPEP, ABCB8, CHKB, SNAPC4, PIAS3, MICALL2, RP4-583P15.15, WIZ, GLI4, ATP13A1, RPL28, CORO1B, GUK1, CCDC74B, EML3, TAF1C,
NPDC1, TEPSIN, OGFR, ENKD1, ACD, NCDN, DDAH2, SLC25A39, MVB12A, CENPT, HDAC7, PRAF2, DAP, TFE3, PRKCSH, U2AF2, CDK9, TMEM214, MED15, YIPF3, VPS9D1, ARFGAP1, AP2A1, TRAF7, IDUA,
POFUT2, SIGMAR1, NRSN2, AP2A2, DEF8, SYDE1, AP2M1, TSC22D4, G6PC3, REEP4, GPR108, SLC39A7, MGAT4B, LZTR1, CD81, RHBDD3, PGLS, SF3B2, GRINA, ENTR1, CACNB3, INPP5E, SLC25A1, SIN3B, FBRS,
RAB34, RBCK1, CFAP119, TSPAN4, PCNX3, RANBP3, SSH3, STK36, PROCA1, LMF1, TMEM198B, ATXN2L, ATG13, MROH6, MOGS, SORBS3, EFEMP2, WBP1, IKBKG, MLF2, PIGQ, MAN1B1, MTCH1, TTC31, SHISA5,
RHBDL1, NLGN2, TAF10, SIRT7, PUSL1, LENG8, LRRC45, SPSB2, RHOC, SGSH, ACAP3, FBXW9, IMPDH1, GAS2L1, SLC38A10, BSG, TSNAXIP1, PLOD3, ABHD12, SH3GL1, GNAI2, FHIP2B, MAPK11, RRAS, TMED9,
ZC3H7B, LCAT, LEMD2, CBX8, TMEM198, SPATC1L, MARVELD1, ZYX, GSS, FAAP100, FKBP2, SHROOM1, CIB1, MOSPD3, SLC39A1, RHOT2, PABPC1L, CCDC61, RAVER1, TMEM259, CSNK1D, NUCB1, RAB4B, TRMT2A, RELL2,
ITPA, SMPD4, NCLN, MAPK7, PPP6R1, ATN1, NME3, TMEM79, C1QTNF12, GFUS, KLF16, SCAMP2, TSEN34, SF3A2, CLCN7, PGAP6, JMJD8, DPH7, SSBP4, CNOT3, GRN, MTX1, RHBDF1, HPS1, TSSK6,
NT5DC2, MCRIP1, TMEM115, UBE2I, SLC26A11, CD320, STX5, RAB35, GIPC1, KIF7, CDH24, FAM50A, SLC35C1, ARFIP2, LRCH4, TBC1D9B, RCE1, AP2S1, CDIPT, ADCY3, RAB5C, GBA1LP, PMM1, B9D2, ZNF446,
PPP4C, TMEM240, ZDHHC18, MAN2B1, POLR2E, CCDC137, KCTD13, FUOM, POLR2A, SNAPC2, TBC1D10A, SLC35B2, DOLPP1, ADISSP, CYBA, ZDHHC12, INO80B, ARL16, BRSK1, PRRT1, GPSM1, TRMT61A, SELENON, YIPF2, LRRC75B

Transcription factor: IRF3 (interferon regulatory factor 3)
